Organism: Mus musculus
Source: miEAA, NPInter mature

microRNAs (5):
- mmu-miR-181a-5p
- mmu-miR-181b-5p
- mmu-miR-181c-5p
- mmu-miR-181d-5p
- mmu-miR-670-3p

microRNA set: NONMMUG016569
